Organism: Homo sapiens
Source: miEAA, GO Annotations indirect mature

microRNAs (129):
- hsa-miR-10a-5p
- hsa-miR-1178-5p
- hsa-miR-1226-3p
- hsa-miR-1229-3p
- hsa-miR-125a-3p
- hsa-miR-1260a
- hsa-miR-1260b
- hsa-miR-1303
- hsa-miR-1322
- hsa-miR-136-5p
- hsa-miR-139-3p
- hsa-miR-1470
- hsa-miR-15a-5p
- hsa-miR-15b-5p
- hsa-miR-16-5p
- hsa-miR-188-3p
- hsa-miR-1909-3p
- hsa-miR-1910-3p
- hsa-miR-195-5p
- hsa-miR-2115-5p
- hsa-miR-214-3p
- hsa-miR-23a-3p
- hsa-miR-2467-3p
- hsa-miR-25-5p
- hsa-miR-26b-5p
- hsa-miR-302a-3p
- hsa-miR-302b-3p
- hsa-miR-302c-3p
- hsa-miR-302d-3p
- hsa-miR-302e
- hsa-miR-3151-5p
- hsa-miR-3156-3p
- hsa-miR-3173-3p
- hsa-miR-3190-5p
- hsa-miR-324-3p
- hsa-miR-329-3p
- hsa-miR-335-5p
- hsa-miR-3611
- hsa-miR-3612
- hsa-miR-3616-5p
- hsa-miR-3619-5p
- hsa-miR-362-3p
- hsa-miR-3665
- hsa-miR-372-3p
- hsa-miR-373-3p
- hsa-miR-377-5p
- hsa-miR-3909
- hsa-miR-3926
- hsa-miR-3977
- hsa-miR-424-5p
- hsa-miR-4257
- hsa-miR-4270
- hsa-miR-4287
- hsa-miR-4441
- hsa-miR-4447
- hsa-miR-4450
- hsa-miR-4468
- hsa-miR-4469
- hsa-miR-4472
- hsa-miR-455-3p
- hsa-miR-4653-3p
- hsa-miR-4667-3p
- hsa-miR-4685-3p
- hsa-miR-4695-5p
- hsa-miR-4716-5p
- hsa-miR-4733-3p
- hsa-miR-4756-3p
- hsa-miR-4780
- hsa-miR-4786-5p
- hsa-miR-4795-5p
- hsa-miR-484
- hsa-miR-488-3p
- hsa-miR-491-5p
- hsa-miR-497-5p
- hsa-miR-515-5p
- hsa-miR-516a-3p
- hsa-miR-516b-3p
- hsa-miR-519a-3p
- hsa-miR-519b-3p
- hsa-miR-519c-3p
- hsa-miR-519e-5p
- hsa-miR-520a-3p
- hsa-miR-520b-3p
- hsa-miR-520c-3p
- hsa-miR-520d-3p
- hsa-miR-520e-3p
- hsa-miR-548e-5p
- hsa-miR-548s
- hsa-miR-5681a
- hsa-miR-573
- hsa-miR-595
- hsa-miR-6072
- hsa-miR-6077
- hsa-miR-6086
- hsa-miR-615-3p
- hsa-miR-623
- hsa-miR-629-3p
- hsa-miR-6499-3p
- hsa-miR-650
- hsa-miR-6511a-3p
- hsa-miR-6511a-5p
- hsa-miR-6511b-3p
- hsa-miR-6516-5p
- hsa-miR-658
- hsa-miR-665
- hsa-miR-6722-3p
- hsa-miR-6730-5p
- hsa-miR-6742-5p
- hsa-miR-6749-3p
- hsa-miR-6754-5p
- hsa-miR-6780b-3p
- hsa-miR-6784-3p
- hsa-miR-6796-5p
- hsa-miR-6838-5p
- hsa-miR-6840-3p
- hsa-miR-6849-3p
- hsa-miR-6852-3p
- hsa-miR-6857-5p
- hsa-miR-6862-3p
- hsa-miR-6878-5p
- hsa-miR-6891-3p
- hsa-miR-6891-5p
- hsa-miR-7-5p
- hsa-miR-7156-3p
- hsa-miR-7162-5p
- hsa-miR-761
- hsa-miR-873-5p
- hsa-miR-877-5p
- hsa-miR-93-3p

microRNA set: calcium import into the mitochondrion (GO:0036444)
